# abnormal vitamin B12 level

Organism: Mus musculus
Source: Mouse Genome Informatics, Mammalian Phenotype annotations of single-gene genotypes

any anomaly in the concentration of cobalamin (vitamin B12), a water-soluble vitamin characterized by possession of a corrin nucleus containing a cobalt atom

Genes whose perturbation gives this phenotype (2):
- Cblif (cobalamin binding intrinsic factor): Cblif<tm1a(KOMP)Wtsi>/Cblif<tm1a(KOMP)Wtsi> PMID:27329747
- Cd320 (CD320 antigen): Cd320<Gt(CC0426)Wtsi>/Cd320<Gt(CC0426)Wtsi> PMID:23430977

Identifier: MP:0011227
Synonyms: abnormal cobalamin level
Parent terms: is a abnormal vitamin level
